Disease: growth hormone secreting pituitary adenoma
Species: Xenopus tropicalis
Database: Alliance of Genome Resources disease annotations
Description: A pituitary tumor that secretes GROWTH HORMONE. In humans, excess HUMAN GROWTH HORMONE leads to ACROMEGALY.
Identifier: DOID:6255
Synonyms: acromegaly due to pituitary adenoma; ACROMEGALY DUE TO PITUITARY ADENOMA 1; familial somatotrophinoma; FIS; GH Secreting Pituitary Adenoma; GH-Secreting Pituitary Adenomas
Parent terms: is a functioning pituitary adenoma
Child terms with annotated genes: growth hormone secreting pituitary adenoma 2 (1)
Evidence codes: IEA electronic annotation

Associated genes (4):
- hpgd (15-hydroxyprostaglandin dehydrogenase): marker via orthology, IEA based on HPGD (Hsa)
- cdkn1a (cyclin-dependent kinase inhibitor 1A): marker via orthology, IEA based on CDKN1A (Hsa)
- men1 (menin 1): implicated via orthology, IEA based on Men1 (Mmu)
- ptgs2 (prostaglandin-endoperoxide synthase 2): marker via orthology, IEA based on PTGS2 (Hsa)

Further genes annotated to more specific terms (1):
- gpr101 (G protein-coupled receptor 101)
